microRNA set: GO0008092 cytoskeletal protein binding
Species: Homo sapiens
Database: miEAA, miRWalk GO mature

microRNAs (66):
hsa-miR-101-3p, hsa-miR-21-5p, hsa-miR-92a-3p, hsa-miR-32-5p, hsa-miR-10b-5p, hsa-miR-7-5p, hsa-miR-186-5p, hsa-miR-122-5p, hsa-miR-324-5p, hsa-miR-18a-5p, hsa-miR-196b-5p, hsa-miR-128-3p, hsa-miR-132-3p, hsa-miR-10a-5p, hsa-miR-1260b, hsa-miR-130b-3p, hsa-miR-340-5p, hsa-miR-125b-5p, hsa-miR-15b-5p, hsa-miR-421, hsa-miR-148b-3p, hsa-miR-103a-3p, hsa-let-7a-5p, hsa-miR-484, hsa-let-7b-5p,
hsa-miR-125a-5p, hsa-miR-24-3p, hsa-miR-106b-5p, hsa-miR-20b-5p, hsa-miR-149-5p, hsa-miR-92b-3p, hsa-miR-454-3p, hsa-miR-19b-3p, hsa-miR-1229-3p, hsa-miR-324-3p, hsa-let-7e-5p, hsa-miR-30a-5p, hsa-miR-615-3p, hsa-miR-9-5p, hsa-miR-320a-3p, hsa-miR-26b-5p, hsa-miR-192-5p, hsa-miR-375-3p, hsa-miR-335-5p, hsa-miR-1226-3p, hsa-miR-34a-5p, hsa-miR-20a-5p, hsa-miR-17-5p, hsa-miR-1301-3p, hsa-miR-221-3p,
hsa-miR-769-3p, hsa-miR-204-5p, hsa-miR-222-3p, hsa-miR-133a-3p, hsa-miR-16-5p, hsa-miR-22-3p, hsa-miR-1-3p, hsa-miR-155-5p, hsa-miR-93-5p, hsa-miR-215-5p, hsa-miR-106a-5p, hsa-miR-23b-3p, hsa-miR-193b-3p, hsa-miR-148a-3p, hsa-miR-124-3p, hsa-miR-378a-3p
